RNA endonuclease activity producing 5'-phosphomonoesters, hydrolytic mechanism
Aspergillus nidulans FGSC A4, Gene Ontology annotations

Catalysis of the hydrolysis of ester linkages within ribonucleic acids by creating internal breaks to yield 5'-phosphomonoesters.

Identifier: GO:0016891
Synonyms: endoribonuclease activity, producing 5'-phosphomonoesters
Parent terms: is a RNA endonuclease activity; is a hydrolase activity, acting on ester bonds
Child terms with annotated genes: RNA-DNA hybrid ribonuclease activity (25); ribonuclease III activity (5); ribonuclease P activity (6); RNA lariat debranching enzyme activity (1); 3'-tRNA processing endoribonuclease activity (1); phosphodiesterase decapping endonuclease activity (2)
Aspect: molecular function
Evidence codes: IEA electronic annotation

Genes annotated directly (1):
- dcl2: enables, IEA

Further genes annotated to more specific terms (39):
ANIA_07977, ANIA_00951, ANIA_02252, ANIA_06251, rai1, ANIA_07094, ANIA_10846, ANIA_05253, ANIA_02635, ANIA_10632, ANIA_02724, ANIA_06966, ANIA_02670, ANIA_05114, ANIA_05227, ANIA_11224, ANIA_06088, ANIA_04631, ANIA_03980, ANIA_02661, ANIA_10649, ANIA_10256, ANIA_05408, ANIA_00997, ANIA_02616,
ANIA_04289, ANIA_05471, ANIA_08648, ANIA_02457, ANIA_02437, ANIA_10625, ANIA_10784, ANIA_00368, ANIA_02711, ANIA_08794, ANIA_05188, ANIA_03471, ANIA_02713, ANIA_03652
